# ATP synthesis coupled electron transport

Organism: Aspergillus nidulans FGSC A4
Source: Gene Ontology annotations
Aspect: biological process
Evidence codes: IBA biological aspect of ancestor; IEA electronic annotation

The transfer of electrons through a series of electron donors and acceptors, generating energy that is ultimately used for synthesis of ATP.

Genes annotated directly (1):
- ANID_20019 (cytochrome c oxidase subunit 2): involved in, IBA

Genes annotated directly: involved in, IEA (5):
- ANID_20001 (NADH-ubiquinone oxidoreductase subunit 5)
- ANID_20000 (NADH-ubiquinone oxidoreductase subunit 4L)
- ANID_20002 (NADH-ubiquinone oxidoreductase subunit 2)
- ANIA_04288 (putative NADH-ubiquinone oxidoreductase, subunit G)
- ANID_20008 (NADH-ubiquinone oxidoreductase subunit 4)

Further genes annotated to more specific terms (30):
ANIA_00357, ANIA_00896, ANIA_01063, ANIA_02316, ANIA_02414, ANIA_02916, ANIA_03467, ANIA_03922, ANIA_04164, ANIA_04388, ANIA_05597, ANIA_05670, ANIA_05703, ANIA_05969, ANIA_06077, ANIA_07629, ANIA_08118, ANIA_08273, ANIA_08793, ANIA_10553, ANIA_10585, ANIA_11347, ANID_20005, ANID_20007, ANID_20012,
ANID_20018, cox5b, cycA, lbsA, rip1

Identifier: GO:0042773
Parent terms: is a respiratory electron transport chain; part of oxidative phosphorylation
Child terms with annotated genes: mitochondrial ATP synthesis coupled electron transport (35)
